contractile ring contraction
Macaca mulatta, Gene Ontology annotations

The process of an actomyosin ring getting smaller in diameter.

Identifier: GO:0036213
Synonyms: contractile ring constriction
Parent terms: is a cytokinetic process; part of cytoskeleton-dependent cytokinesis
Aspect: biological process
Evidence codes: IEA electronic annotation

Genes annotated directly (1):
- LUZP1 (leucine zipper protein 1): involved in, IEA
